Compound: betamethasone
Species: Homo sapiens
Database: DSigDB
Evidence: approved drug, PubChem bioassay activity

Targets (7):
- AHR (aryl hydrocarbon receptor): AhR Potency (uM) 24.3365 uM
- AR (androgen receptor): Potency 0.0014 uM; Ratio Potency (uM) 0.00227281 uM; Potency 0.0049 uM; Potency 0.01 uM
- CFTR (CF transmembrane conductance regulator)
- GALR3 (galanin receptor 3)
- IL1B (interleukin 1 beta)
- NFE2L2 (NFE2 like bZIP transcription factor 2): Potency 0.0052 uM; Potency 0.0164 uM
- NR3C1 (nuclear receptor subfamily 3 group C member 1): Potency 0.0035 uM; Ratio Potency (uM) 0.0054941 uM; IC50 0.00774 uM; Ratio Potency (uM) 0.0252265 uM
